Organism: Mus musculus
Source: Gene Ontology annotations
Aspect: molecular function
Evidence codes: EXP inferred from experiment; IBA biological aspect of ancestor; IC inferred by curator; IDA direct assay; IEA electronic annotation; IGI genetic interaction; IMP mutant phenotype; ISO sequence orthology; ISS sequence or structural similarity; NAS non-traceable author statement; TAS traceable author statement

Genes annotated directly (82):
- Trim8 (tripartite motif-containing 8): enables, NAS PMID:12163497
- Trim24 (tripartite motif-containing 24): enables, IDA PMID:19556538
- Siah2 (siah E3 ubiquitin protein ligase 2): enables, TAS PMID:11884614; IDA PMID:26070566
- Rnf40 (ring finger protein 40): contributes to, IEA; ISO | enables, IEA; ISO
- Chfr (checkpoint with forkhead and ring finger domains): enables, IBA; IEA; ISO
- Rlim (ring finger protein, LIM domain interacting): enables, IDA PMID:11882901; IEA; ISO
- Ttc3 (tetratricopeptide repeat domain 3): enables, ISS; IBA; ISO
- Rnf20 (ring finger protein 20): contributes to, IEA; ISO | enables, IEA; ISO
- Maea (macrophage erythroblast attacher): contributes to, IBA | enables, IEA
- Ube2w (ubiquitin-conjugating enzyme E2W (putative)): enables, IDA PMID:21229326; IDA PMID:21855799; ISS; ISO
- Ube2c (ubiquitin-conjugating enzyme E2C): contributes to, ISS; IEA; ISO | enables, ISO
- Dzip3 (DAZ interacting protein 3, zinc finger): enables, IBA; ISO
- Tnfaip3 (tumor necrosis factor, alpha-induced protein 3): enables, ISS; IBA; IEA; ISO
- Bcor (BCL6 interacting corepressor): contributes to, IEA; ISO
- Lnx1 (ligand of numb-protein X 1): enables, IDA (has input Numb) PMID:11782429; IBA
- Trim47 (tripartite motif-containing 47): enables, IMP PMID:29291351; IEA; ISO
- Nhlrc1 (NHL repeat containing 1): enables, ISS; IEA; ISO; ISO (part of ubiquitin-dependent protein catabolic process) PMID:15930137
- Neurl1a (neuralized E3 ubiquitin protein ligase 1A): enables, IDA PMID:22153079
- Rnf146 (ring finger protein 146): enables, IBA; ISO
- Rmnd5a (required for meiotic nuclear division 5 homolog A): contributes to, IBA | enables, IEA; ISS
- Trim32 (tripartite motif-containing 32): enables, IMP (occurs in muscle precursor cell; has input Myc) PMID:22299041; IEA; ISO
- Wwp1 (WW domain containing E3 ubiquitin protein ligase 1): enables, TAS PMID:10903445; IDA PMID:19561640; IEA
- Anapc11 (anaphase promoting complex subunit 11): contributes to, ISO | enables, IEA; ISO
- Peli3 (pellino 3): enables, IDA (has input Ripk2) PMID:23892723
- Ubr3 (ubiquitin protein ligase E3 component n-recognin 3): enables, IDA PMID:17462990
- Fbxl3 (F-box and leucine-rich repeat protein 3): contributes to, IDA PMID:17462724; IEA; ISO
- Trim36 (tripartite motif-containing 36): enables, IDA PMID:19232519; IBA
- Rnf135 (ring finger protein 135): enables, ISS; IBA; ISO
- Kctd13 (potassium channel tetramerisation domain containing 13): contributes to, ISO
- Ltn1 (listerin E3 ubiquitin protein ligase 1): enables, IDA PMID:19196968
- Asb4 (ankyrin repeat and SOCS box-containing 4): enables, IDA PMID:17636018
- Ccnb1ip1 (cyclin B1 interacting protein 1): enables, TAS PMID:24390283
- Skp1 (S-phase kinase-associated protein 1): contributes to, IC PMID:12665572
- Tnfaip1 (tumor necrosis factor, alpha-induced protein 1 (endothelial)): contributes to, ISO
- Rnf8 (ring finger protein 8): enables, IMP PMID:19015238; IEA
- Pdzrn3 (PDZ domain containing RING finger 3): enables, IDA PMID:17576800
- Traip (TRAF-interacting protein): enables, IDA PMID:17544371; IEA; ISO
- Ube2b (ubiquitin-conjugating enzyme E2B): enables, ISS (has input UniProtKB:P35222); IEA; ISO
- Trim3 (tripartite motif-containing 3): enables, IDA PMID:24393003
- Mylip (myosin regulatory light chain interacting protein): enables, IMP PMID:19520913; IEA; ISO
- Rnf111 (ring finger protein 111): enables, TAS
- Trim2 (tripartite motif-containing 2): enables, IDA PMID:18687884; IDA PMID:21478148; IEA
- Rnf13 (ring finger protein 13): enables, IDA PMID:19292867
- Rnf25 (ring finger protein 25): enables, IDA PMID:18757723
- Rnf125 (ring finger protein 125): enables, EXP PMID:17460044; IEA
- Rag1 (recombination activating 1): enables, IDA PMID:12629039; IDA PMID:14671314; IDA PMID:20122409
- Peli1 (pellino 1): enables, IDA PMID:21874024
- Trim65 (tripartite motif-containing 65): enables, IDA (part of protein K63-linked ubiquitination) PMID:28031478; IEA
- Trim71 (tripartite motif-containing 71): enables, IDA PMID:22508726; IEA
- Klhl42 (kelch-like 42): contributes to, IEA; ISO
- Ppil2 (peptidylprolyl isomerase (cyclophilin)-like 2): enables, IEA; ISS
- Wwp2 (WW domain containing E3 ubiquitin protein ligase 2): enables, IDA (has input Pou5f1) PMID:15047715; IDA PMID:19997087; IEA; ISO
- Stub1 (STIP1 homology and U-Box containing protein 1): enables, TAS PMID:16307917; IEA; ISS; ISO
- Hectd3 (HECT domain E3 ubiquitin protein ligase 3): enables, IDA PMID:18821010; IEA; ISS; IBA; 1 more
- Fbxw11 (F-box and WD-40 domain protein 11): enables, IDA PMID:11896578; TAS; IEA
- Rnf220 (ring finger protein 220): enables, IDA PMID:20170641; IEA
- Herc4 (hect domain and RLD 4): enables, TAS PMID:17967448; IEA
- Mdm2 (MDM2 proto-oncogene): enables, IDA (has input Trp53) PMID:17591690; ISO; IEA
- Ddb2 (damage specific DNA binding protein 2): contributes to, IEA; ISO
- Marchf1 (membrane associated ring-CH-type finger 1): enables, IDA PMID:17255932
- Rnf141 (ring finger protein 141): enables, IBA; IEA; ISO
- Uhrf2 (ubiquitin-like, containing PHD and RING finger domains 2): enables, IEA; ISO; ISS PMID:14741369
- Trim11 (tripartite motif-containing 11): enables, IDA PMID:18628401; IEA; ISO
- Btrc (beta-transducin repeat containing protein): enables, TAS; IEA
- Smurf1 (SMAD specific E3 ubiquitin protein ligase 1): enables, IEA; ISS; ISO; ISS PMID:10458166
- Zswim2 (zinc finger SWIM-type containing 2): enables, IDA PMID:16522193
- Aurkaip1 (aurora kinase A interacting protein 1): contributes to, ISS
- Rbx1 (ring-box 1): contributes to, ISS; IEA; ISO | enables, TAS PMID:10230407; IEA
- Rnf182 (ring finger protein 182): enables, ISS; IBA; IEA; ISO
- Traf6 (TNF receptor-associated factor 6): enables, IDA PMID:16252010; IEA; ISO
- Birc2 (baculoviral IAP repeat-containing 2): enables, IGI with Traf2 (part of positive regulation of canonical NF-kappaB signal transduction; has input Ripk1) PMID:19815541; ISS; IEA; ISO
- Siah1a (siah E3 ubiquitin protein ligase 1A): enables, IDA PMID:16615911; ISO; IEA
- Klhl20 (kelch-like 20): contributes to, ISS; ISO | enables, IEA; ISO
- Ube2s (ubiquitin-conjugating enzyme E2S): contributes to, ISS; ISO | enables, ISO
- Mib2 (mindbomb E3 ubiquitin protein ligase 2): enables, IDA (part of protein ubiquitination) PMID:34635817; IEA; ISO
- Fancl (Fanconi anemia, complementation group L): enables, IDA PMID:21229326; IEA; ISO
- Katna1 (katanin p60 (ATPase-containing) subunit A1): contributes to, ISS
- Znrf1 (zinc and ring finger 1): enables, IDA PMID:22057101
- Marchf8 (membrane associated ring-CH-type finger 8): enables, IDA PMID:16785530; ISS; ISO
- Fbxo11 (F-box protein 11): enables, IMP PMID:22113614
- Rmnd5b (required for meiotic nuclear division 5 homolog B): contributes to, IBA | enables, IEA
- Ubr1 (ubiquitin protein ligase E3 component n-recognin 1): enables, IGI with Ubr2 PMID:11689692; IDA PMID:14585983

Genes annotated directly: enables, IEA; ISS; IBA; ISO (8):
- Rnf103 (ring finger protein 103)
- Rnf213 (ring finger protein 213)
- Rnf168 (ring finger protein 168)
- Marchf4 (membrane associated ring-CH-type finger 4)
- Cnot4 (CCR4-NOT transcription complex, subunit 4)
- Brca1 (breast cancer 1, early onset)
- Traf2 (TNF receptor-associated factor 2)
- Obi1 (ORC ubiquitin ligase 1)

Genes annotated directly: enables, ISS; ISO (12):
Cdc34, Mgrn1, Rnf130, Rnf187, Rnf4, Siah1b, Traf7, Trim21, Trim68, Ube2a, Ube2d3, Ube2l3

Genes annotated directly: enables, ISO (14):
- Trim63 (tripartite motif-containing 63)
- Map3k1 (mitogen-activated protein kinase kinase kinase 1)
- Trim12c (tripartite motif-containing 12C)
- Trim25 (tripartite motif-containing 25)
- Trim30d (tripartite motif-containing 30D)
- Trim30a (tripartite motif-containing 30A)
- Birc3 (baculoviral IAP repeat-containing 3)
- Ube2i (ubiquitin-conjugating enzyme E2I)
- Uba7 (ubiquitin-like modifier activating enzyme 7)
- Trim5 (tripartite motif-containing 5)
- Rnf34 (ring finger protein 34)
- Cdc34b (cell division cycle 34B)
- Trim30c (tripartite motif-containing 30C)
- Rnf139 (ring finger protein 139)

Genes annotated directly: enables, IEA (33):
Ankib1, Cbl, Cblb, Cblc, G2e3, Hectd1, Hectd2, Hectd4, Hecw1, Hecw2, Herc1, Herc2, Herc3, Herc6, Mib1, Mul1, Nsmce2, Rchy1, Rfwd3, Rnf14, Rnf144a, Rnf166, Rnf19a, Rnf19b, Rnf217,
Trip12, Ube3b, Ube3c, Ube4a, Ube4b, Ubox5, Ubr5, Wdsub1

Genes annotated directly: enables, ISS; IEA; ISO (30):
- Ube2r2 (ubiquitin-conjugating enzyme E2R 2)
- Trim69 (tripartite motif-containing 69)
- Trim17 (tripartite motif-containing 17)
- Ube2q2 (ubiquitin-conjugating enzyme E2Q family member 2)
- Rnf41 (ring finger protein 41)
- Trim62 (tripartite motif-containing 62)
- Ube2e3 (ubiquitin-conjugating enzyme E2E 3)
- Amfr (autocrine motility factor receptor)
- Rnf186 (ring finger protein 186)
- Zfp91 (zinc finger protein 91)
- Xiap (X-linked inhibitor of apoptosis)
- Rnf43 (ring finger protein 43)
- Ube2g2 (ubiquitin-conjugating enzyme E2G 2)
- Ube2t (ubiquitin-conjugating enzyme E2T)
- Topors (topoisomerase I binding, arginine/serine-rich)
- Rnf5 (ring finger protein 5)
- Znrf3 (zinc and ring finger 3)
- Dtx3l (deltex 3-like, E3 ubiquitin ligase)
- Magel2 (MAGE family member L2)
- Rnf152 (ring finger protein 152)
- Fbxl14 (F-box and leucine-rich repeat protein 14)
- Birc7 (baculoviral IAP repeat-containing 7)
- Lrsam1 (leucine rich repeat and sterile alpha motif containing 1)
- Trim23 (tripartite motif-containing 23)
- Ube2e1 (ubiquitin-conjugating enzyme E2E 1)
- Ube2o (ubiquitin-conjugating enzyme E2O)
- Ube2m (ubiquitin-conjugating enzyme E2M)
- Ube2k (ubiquitin-conjugating enzyme E2K)
- Ube2h (ubiquitin-conjugating enzyme E2H)
- Rc3h1 (RING CCCH (C3H) domains 1)

Genes annotated directly: enables, IEA; ISS; ISO (8):
- Ube3a (ubiquitin protein ligase E3A)
- Arih2 (ariadne RBR E3 ubiquitin protein ligase 2)
- Arih1 (ariadne RBR E3 ubiquitin protein ligase 1)
- Huwe1 (HECT, UBA and WWE domain containing 1)
- Rnf31 (ring finger protein 31)
- Rbbp6 (retinoblastoma binding protein 6, ubiquitin ligase)
- Hace1 (HECT domain and ankyrin repeat containing, E3 ubiquitin protein ligase 1)
- Arel1 (apoptosis resistant E3 ubiquitin protein ligase 1)

Genes annotated directly: enables, IEA; IBA (5):
- Marchf11 (membrane associated ring-CH-type finger 11)
- Marchf9 (membrane associated ring-CH-type finger 9)
- Prpf19 (pre-mRNA processing factor 19)
- Rnf123 (ring finger protein 123)
- Rspry1 (ring finger and SPRY domain containing 1)

Genes annotated directly: enables, IEA; ISO (26):
- Birc6 (baculoviral IAP repeat-containing 6)
- Brap (BRCA1 associated protein)
- Fbxo4 (F-box protein 4)
- Itch (itchy, E3 ubiquitin protein ligase)
- Malt1 (MALT1 paracaspase)
- Marchf6 (membrane associated ring-CH-type finger 6)
- Nedd4 (neural precursor cell expressed, developmentally down-regulated 4)
- Nedd4l (neural precursor cell expressed, developmentally down-regulated gene 4-like)
- Pja2 (praja ring finger ubiquitin ligase 2)
- Prkn (parkin RBR E3 ubiquitin protein ligase)
- Rbck1 (RanBP-type and C3HC4-type zinc finger containing 1)
- Rnf115 (ring finger protein 115)
- Rnf144b (ring finger protein 144B)
- Rnf167 (ring finger protein 167)
- Rnf181 (ring finger protein 181)
- Rnf208 (ring finger protein 208)
- Rnf6 (ring finger protein (C3H2C3 type) 6)
- Shprh (SNF2 histone linker PHD RING helicase)
- Smurf2 (SMAD specific E3 ubiquitin protein ligase 2)
- Traf3 (TNF receptor-associated factor 3)
- Trim13 (tripartite motif-containing 13)
- Trim27 (tripartite motif-containing 27)
- Trim28 (tripartite motif-containing 28)
- Trim37 (tripartite motif-containing 37)
- Ube2e2 (ubiquitin-conjugating enzyme E2E 2)
- Uhrf1 (ubiquitin-like, containing PHD and RING finger domains, 1)

Genes annotated directly: contributes to, ISS; IEA; ISO (7):
Dtl, Klhl9, Cul3, Bard1, Klhl13, Klhl21, Rnf2

Genes annotated directly: enables, ISS; ISO; IEA (4):
- Ube2d1 (ubiquitin-conjugating enzyme E2D 1)
- Ube2d2a (ubiquitin-conjugating enzyme E2D 2A)
- Ube2g1 (ubiquitin-conjugating enzyme E2G 1)
- Ube2n (ubiquitin-conjugating enzyme E2N)

Genes annotated directly: enables, IBA (7):
Cracr2b, Marchf3, Rnf169, Marchf2, Rnf214, Nsmce1, Lnx2

Further genes annotated to more specific terms (212):
Aktip, Anapc10, Ark2c, Ark2n, Armc5, Asb1, Asb12, Asb2, Bfar, Birc5, Bspry, Cbll1, Ccnc, Cdc42, Cdk8, Cop1, Cul1, Cul4a, D7Ertd443e, Dcst1, Dtx1, Dtx2, Dtx3, Dtx4, E4f1,
Fancf, Fbxl22, Fbxo15, Fbxo17, Fbxo2, Fbxo27, Fbxo30, Fbxo40, Fbxo44, Fbxo6, Fbxw8, Gid4, Hdac6, Hltf, Irf2bp1, Irf2bpl, Jade2, Kcmf1, Lonrf1, Lonrf2, Lonrf3, Marchf10, Marchf5, Marchf7, Med1,
Med10, Med11, Med12, Med17, Med18, Med20, Med21, Med23, Med24, Med27, Med30, Med31, Med6, Med7, Med8, Mefv, Mex3c, Mid1, Mid2, Mkrn1, Mkrn2, Mkrn3, Msl2, Mycbp2, Nccrp1,
Neurl1b, Neurl2, Neurl3, Neurl4, Nfx1, Nhlrc3, Nosip, Nt5c2, Pcgf3, Pcgf5, Peli2, Pex10, Pex2, Phf7, Pias1, Pias2, Pias4, Pja1, Ppp1r11, Rabgef1, Rad18, Rad54l2, Rc3h2, Rffl, Rfpl4,
Ring1, Rnf10, Rnf11, Rnf112, Rnf113a1, Rnf113a2, Rnf114, Rnf121, Rnf122, Rnf126, Rnf128, Rnf133, Rnf138, Rnf138rt1, Rnf145, Rnf148, Rnf149, Rnf150, Rnf151, Rnf157, Rnf170, Rnf180, Rnf183, Rnf185, Rnf212b,
Rnf215, Rnf216, Rnf223, Rnf225, Rnf227, Rnf26, Rnf26rt, Rnf38, Rnf39, Rnf44, Rnf7, Rnf7l, Rnft1, Rnft2, Rpgr, Sh3rf1, Sh3rf2, Sh3rf3, Sharpin, Siah3, Syvn1, Taf1, Tmem129, Traf3ip2, Traf4,
Traf5, Trim10, Trim12a, Trim14, Trim15, Trim16, Trim26, Trim30b, Trim31, Trim33, Trim34a, Trim34b, Trim35, Trim38, Trim39, Trim40, Trim41, Trim43a, Trim43b, Trim43c, Trim44, Trim45, Trim50, Trim52, Trim54,
Trim55, Trim56, Trim58, Trim59, Trim6, Trim60, Trim66, Trim7, Trim72, Trim75, Trim9, Triml1, Triml2, Ube2d2b, Ube2dnl1, Ube2dnl2, Ube2j1, Ube2j2, Ube2l6, Ube2q1, Ube2q2l, Ube2ql1, Ube2u, Ube2v1, Ube2z,
Ube3d, Ubr2, Ubr4, Ubr7, Vps11, Vps18, Wdr24, Wsb1, Zfp598, Znfx1, Znrf2, Znrf4

GO term: ubiquitin-protein transferase activity
Catalysis of the transfer of ubiquitin from one protein to another via the reaction X-Ub + Y = Y-Ub + X, where both X-Ub and Y-Ub are covalent linkages.
Identifier: GO:0004842
Parent terms: is a ubiquitin-like protein transferase activity
Child terms with annotated genes: ubiquitin protein ligase activity (383); ubiquitin conjugating enzyme activity (38)
